Organism: Aspergillus nidulans FGSC A4
Source: Gene Ontology annotations
Aspect: biological process
Evidence codes: IEA electronic annotation

Genes annotated directly (2):
- ANIA_01237 (recombinase RAD51): involved in, IEA
- ANIA_08874 (dynamin-related GTPase DNM1): involved in, IEA

GO term: protein homooligomerization
The process of creating protein oligomers, compounds composed of a small number, usually between three and ten, of identical component monomers. Oligomers may be formed by the polymerization of a number of monomers or the depolymerization of a large protein polymer.
Identifier: GO:0051260
Synonyms: protein homooligomer assembly; protein homooligomer biosynthesis; protein homooligomer biosynthetic process; protein homooligomer formation
Parent terms: is a protein complex oligomerization
